microRNA set: norepinephrine:sodium symporter activity (GO:0005334)
Species: Homo sapiens
Database: miEAA, GO Annotations indirect mature

microRNAs (2):
hsa-miR-137-3p, hsa-miR-491-5p
